# Golgi to vacuole transport

Organism: Arabidopsis thaliana
Source: Gene Ontology annotations
Aspect: biological process
Evidence codes: IBA biological aspect of ancestor; IDA direct assay; IEA electronic annotation; IMP mutant phenotype; ISS sequence or structural similarity; TAS traceable author statement

The directed movement of substances from the Golgi to the vacuole.

Genes annotated directly (9):
- ADL6 (dynamin-like protein 6): acts upstream of or within, IMP PMID:11449048
- AT3G50860 (Clathrin adaptor complex small chain family protein): involved in, IEA
- PAT2 (protein affected trafficking 2): acts upstream of or within, IMP PMID:23397991
- SNX1 (sorting nexin 1): acts upstream of or within, IDA PMID:17999644
- SYP21 (syntaxin of plants 21): acts upstream of or within, TAS PMID:10504581
- SYP41 (syntaxin of plants 41): involved in, IMP PMID:11739776; IEA
- SYP42 (syntaxin of plants 42): involved in, IMP PMID:11739776; IEA
- SYP43 (syntaxin of plants 43): involved in, IMP PMID:11739776; IEA
- VSR1 (vacuolar sorting receptor homolog 1): acts upstream of or within, IDA PMID:17012602; ISS PMID:9159954 | involved in, IBA

Genes annotated directly: involved in, IBA (6):
AT1G10730, AT5G46630, delta-ADR, HAP13, VSR2, ZIP4

Further genes annotated to more specific terms (1):
AT4G24550

Identifier: GO:0006896
Synonyms: Golgi to vacuole vesicle-mediated transport
Parent terms: is a post-Golgi vesicle-mediated transport; is a vacuolar transport
Child terms with annotated genes: Golgi to lysosome transport (1)
